GO term: guanyl-nucleotide exchange factor complex
Species: Danio rerio
Database: Gene Ontology annotations
Description: A protein complex that stimulates the exchange of guanyl nucleotides associated with a GTPase.
Identifier: GO:0032045
Parent terms: is a intracellular protein-containing complex
Child terms with annotated genes: eukaryotic translation initiation factor 2B complex (2); Mon1-Ccz1 complex (5); Ragulator complex (6)
Aspect: cellular component
Evidence codes: IBA biological aspect of ancestor

Genes annotated directly: part of, IBA (4):
smcr8b, elmo1, kndc1, smcr8a

Further genes annotated to more specific terms (13):
- lamtor2 (late endosomal/lysosomal adaptor, MAPK and MTOR activator 2)
- rmc1 (regulator of MON1-CCZ1)
- eif2b4 (eukaryotic translation initiation factor 2B subunit delta)
- lamtor4 (late endosomal/lysosomal adaptor, MAPK and MTOR activator 4)
- mon1a (MON1 secretory trafficking family member A)
- mon1ba (MON1 secretory trafficking family member Ba)
- lamtor3 (late endosomal/lysosomal adaptor, MAPK and MTOR activator 3)
- eif2b1 (eukaryotic translation initiation factor 2B subunit alpha)
- lamtor1 (late endosomal/lysosomal adaptor, MAPK and MTOR activator 1)
- lamtor5 (late endosomal/lysosomal adaptor, MAPK and MTOR activator 5)
- mon1bb (MON1 secretory trafficking family member Bb)
- slc38a9 (solute carrier family 38 member 9)
- ccz1 (CCZ1 vacuolar protein trafficking and biogenesis associated)
